Relations of Homo sapiens TCF3 in MSigDB transcription factor motif sets, through Pathway Commons

TCF3 controls expression of A4GALT; AAK1; AAMDC; ABCA12; ABCA2; ABCB7; ABCD2; ABHD16A; ABHD4; ABL2; ABLIM3; ABR; ABTB2; ABTB3; ACAA2; ACADSB; ACAP1; ACKR3; ACLY; ACOT11; ACOX3; ACSL4; ACTA1; ACTN2; ACTN3.
TCF3 controls expression of ACVR1; ACVR1B; ACVR2A; ACVR2B; ACY3; ADAM10; ADAM11; ADAM12; ADAMTS15; ADAMTS17; ADAMTS19; ADAMTS20; ADAMTS8; ADAMTSL2; ADCY8; ADCYAP1; ADD3; ADGRA2; ADGRB2; ADGRG6; ADGRL1; ADGRL2; ADK; ADNP; ADRA1A.
TCF3 controls expression of ADRA1B; ADRB1; ADRB2; AFF3; AGAP2; AGAP3; AGL; AGO1; AGR3; AHCYL1; AHI1; AHR; AHSA2P; AIFM3; AIG1; AJUBA; AK3; AK5; AK9; AKAP1; AKAP12; AKIRIN1; AKT2; AKTIP; ALCAM.
TCF3 controls expression of ALDH1A1; ALDH1A2; ALDH3B1; ALDOA; ALG10; ALG6; ALS2CL; ALX3; ALX4; AMD1; AMER1; AMER2; AMMECR1; AMMECR1L; AMOT; AMPD1; AMPD2; AMPH; ANGPT1; ANGPTL1; ANGPTL7; ANK1; ANK2; ANK3; ANKHD1.
TCF3 controls expression of ANKHD1-EIF4EBP3; ANKRD1; ANKRD13B; ANKRD2; ANKRD22; ANKRD23; ANKRD39; ANKRD40; ANKS1A; ANP32A; ANXA8; ANXA9; AP1B1; AP1M2; AP1S1; AP1S2; AP3M1; AP3S1; AP4M1; AP4S1; APBA1; APBB2; APEH; APH1B; APLN.
TCF3 controls expression of APOA2; APOA5; APOBEC1; APOBEC2; APOBEC4; APOBR; APP; AQP1; ARAP2; ARF6; ARFIP2; ARHGAP18; ARHGAP22; ARHGAP24; ARHGAP26; ARHGAP32; ARHGAP36; ARHGAP44; ARHGAP45; ARHGAP5; ARHGAP8; ARHGEF12; ARHGEF2; ARHGEF38; ARID1A.
TCF3 controls expression of ARID5A; ARL4A; ARL4C; ARL5B; ARL6IP5; ARL8B; ARMC8; ARMCX1; ARMCX2; ARMCX3; ARMCX4; ARMCX6; ARPC1A; ARPP19; ARPP21; ARRB2; ARRDC1; ARRDC3; ARSG; ART1; ARTN; ARV1; ARVCF; ASB14; ASB15.
TCF3 controls expression of ASB2; ASB4; ASB5; ASF1B; ASIC1; ASIC2; ASIC4; ASS1; ASXL1; ASXL2; ATAD5; ATF2; ATF5; ATF6; ATG12; ATL2; ATM; ATOH7; ATOX1; ATP10B; ATP13A1; ATP13A2; ATP1B1; ATP2A2; ATP2B3.
TCF3 controls expression of ATP6V0A4; ATP6V0B; ATP6V0C; ATP6V0D1; ATP6V1C2; ATP7B; ATP8B2; ATPAF1; ATXN1; ATXN7L1; ATXN7L2; AUTS2; AXIN2; AXL; AZIN1; B3GALT2; B4GALT5; B4GALT6; BABAM2; BACE1; BAHD1; BANF2; BARHL1; BARHL2; BARX2.
TCF3 controls expression of BAZ2A; BBX; BCAM; BCAS4; BCL11A; BCL11B; BCL2; BCL2L1; BCL6; BCL7A; BCL9; BCL9L; BDNF; BEND6; BEST1; BEST2; BEST3; BEX2; BHLHE22; BHLHE41; BIN3-IT1; BLNK; BMF; BMP3; BMP4.
TCF3 controls expression of BMP6; BMP7; BMPR1B; BMX; BNC2; BPTF; BRD2; BRD4; BRME1; BRS3; BRSK1; BRSK2; BSCL2; BTBD3; BUD23; BUD31; BZW2; C10orf67; C11orf24; C11orf52; C11orf87; C12orf42; C1GALT1C1; C1QA; C1QC.
TCF3 controls expression of C1QTNF1; C1QTNF4; C1orf210; C22orf31; C2CD2L; C2CD5; C4orf50; C6orf15; C6orf62; C7orf33; CA10; CA7; CA9; CACNA1D; CACNA1E; CACNA1G; CACNA1H; CACNA2D2; CACNA2D3; CACNB2; CACNB3; CACNG4; CADM1; CADM2; CALB1.
TCF3 controls expression of CALM1; CALM2; CALM3; CALN1; CALY; CAMK1D; CAMK2A; CAMK2B; CAMK2G; CAMKK1; CAMTA2; CANX; CAPRIN1; CAPSL; CARMIL1; CARTPT; CASC2; CASKIN1; CASKIN2; CASQ1; CAST; CASZ1; CAVIN2; CBFA2T3; CBLN1.
TCF3 controls expression of CBX6; CBX8; CCAR1; CCDC106; CCDC120; CCDC125; CCDC140; CCDC171; CCDC33; CCDC6; CCDC71; CCDC78; CCDC85B; CCDC88B; CCDC92; CCDC9B; CCER1; CCKAR; CCKBR; CCL20; CCL22; CCL27; CCM2; CCN3; CCND2.
TCF3 controls expression of CCNJ; CCNJL; CCNL2; CCNYL1; CD247; CD27; CD2AP; CD40LG; CD47; CD79A; CD79B; CD82; CD83; CD9; CDC14A; CDC42EP3; CDC42EP4; CDC42SE1; CDC73; CDCP1; CDH1; CDH13; CDH16; CDH2; CDH23.
TCF3 controls expression of CDH24; CDH3; CDH5; CDH6; CDH7; CDK14; CDK18; CDK19; CDK2; CDK2AP2; CDK5; CDK9; CDKN1C; CDKN2C; CDON; CDRT15P3; CDS1; CDX1; CDX4; CDYL2; CEBPE; CEL; CELA3A; CELA3B; CELF1.
TCF3 controls expression of CELF3; CELF4; CELSR2; CEP41; CER1; CERS2; CERT1; CFAP161; CFL1; CGGBP1; CHAC1; CHAD; CHAT; CHCHD3; CHCHD7; CHD2; CHD4; CHD5; CHD6; CHL1; CHML; CHMP4B; CHRD; CHRDL1; CHRM1.
TCF3 controls expression of CHRNA1; CHRNA7; CHRNB1; CHRND; CHRNE; CHRNG; CHST13; CHST6; CHST8; CHST9; CIAO1; CIC; CIMAP1A; CITED2; CKB; CKM; CLASRP; CLC; CLCN1; CLCN6; CLCNKA; CLDN14; CLDN15; CLDN3; CLDN5.
TCF3 controls expression of CLDN6; CLDN7; CLDN8; CLDN9; CLDND1; CLHC1; CLIC4; CLNK; CLSTN3; CLVS1; CMTM4; CMTM8; CNKSR2; CNNM1; CNNM2; CNOT4; CNOT6L; CNOT9; CNP; CNTLN; CNTN2; CNTN4; CNTN5; CNTN6; COBL.
TCF3 controls expression of COL11A2; COL12A1; COL13A1; COL18A1; COL19A1; COL1A1; COL1A2; COL22A1; COL26A1; COL2A1; COL4A3; COL4A4; COL8A1; COL9A3; COLEC12; COPA; COQ10A; CORO1A; CORO1C; CORO2A; CORO2B; COX6A2; CPA4; CPB1; CPE.
TCF3 controls expression of CPEB3; CPNE1; CPSF7; CPZ; CRABP2; CRACDL; CRACR2B; CRAT; CRB3; CRCT1; CREBBP; CREBL2; CREBZF; CRELD1; CRIM1; CRIP3; CRLF1; CRLS1; CRMP1; CRTC1; CRYAB; CSF3; CSRNP1; CSRP3; CSTL1.
TCF3 controls expression of CTBP1; CTDNEP1; CTHRC1; CTNNBIP1; CTNND1; CTNS; CTPS2; CTRL; CUEDC1; CXADR; CXCL12; CXCL14; CXCR4; CXCR5; CXXC5; CYB5R3; CYB5R4; CYLD; CYP1A1; CYP1B1; CYP26A1; CYP26C1; CYP2A7; CYP4F8; CYSTM1.
TCF3 controls expression of CYTH2; CYTH3; DAAM1; DAAM2; DACH1; DAGLA; DALRD3; DAPK1; DARS1; DBP; DCAF1; DCAF17; DCD; DCDC1; DCHS2; DCLK2; DCN; DCT; DCTN1; DCUN1D4; DCX; DDAH1; DDAH2; DDB1; DDIT3.
TCF3 controls expression of DDIT4L; DDR1; DDX3Y; DEF6; DEFB123; DEGS2; DENND1B; DENND3; DENND4A; DGAT2; DGCR2; DGKA; DGKD; DGKG; DGKI; DGKZ; DHH; DHRS3; DHRS9; DHX40; DIDO1; DIO2; DIO3; DIPK2A; DIPK2B.
TCF3 controls expression of DIS3L2; DKK4; DLEU7; DLG1; DLG2; DLK1; DLL1; DLL3; DLL4; DLX2; DLX4; DMD; DMPK; DMTN; DMXL1; DMXL2; DNAH17; DNAI1; DNAJB5; DNAJC11; DNAJC30; DNASE1L1; DNHD1; DNMT3A; DNMT3B.
TCF3 controls expression of DOC2A; DOC2B; DOCK3; DOCK5; DOK7; DONSON; DOP1A; DPF3; DPYSL3; DPYSL5; DRD3; DRP2; DSCAM; DSCAML1; DSG2; DSP; DST; DSTN; DTNB; DTX2; DUOX1; DUOXA1; DUSP10; DUSP13B; DUSP3.
TCF3 controls expression of DUSP4; DUSP5; DUSP6; DUSP9; DVL1; E2F1; E2F3; E2F7; EBF1; EDAR; EDEM3; EDN1; EFCAB13; EFEMP1; EFNA1; EFNA4; EGF; EGLN1; EGLN3; EHD1; EHD4; EHF; EIF2AK3; EIF3A; EIF4A2.
TCF3 controls expression of EIF4EBP1; EIF4ENIF1; EIF4G2; EIF5A; ELAPOR1; ELAVL2; ELAVL3; ELAVL4; ELF4; ELF5; ELK3; ELL; ELL2; ELL3; ELMO1; ELMO3; ELN; ELOVL1; ELOVL3; ELP5; EMILIN3; EML1; EML3; EML4; EML5.
TCF3 controls expression of EMSY; EMX1; ENDOU; ENGASE; ENHO; ENO3; ENOX2; ENPP2; ENPP5; ENTPD2; ENTPD3; ENTREP3; EP300; EPAS1; EPB41; EPB41L4A; EPB41L4B; EPB41L5; EPCAM; EPDR1; EPHA1; EPHA2; EPHB2; EPHB6; EPHX4.
TCF3 controls expression of EPN2; EPN3; EPS8; EPS8L1; ERBB3; ERBB4; ERC1; ERCC6; ERF; ERG; ERG28; ERGIC1; ERN1; ERP29; ERRFI1; ESAM; ESCO1; ESR1; ESRP2; ESRRG; ESYT1; ETS2; ETV1; ETV3; ETV4.
TCF3 controls expression of EVA1C; EVPL; EVX1; EXOC6; EXOSC3; EXPH5; EXT1; EXTL3; EYA1; EYA3; EYA4; EZH2; F12; F2RL1; FA2H; FAAP100; FABP3; FAF1; FAM110A; FAM117B; FAM162A; FAM174B; FAM181B; FAM193B; FAM219A.
TCF3 controls expression of FAM241B; FAM53B; FAM53C; FAM78A; FAM81A; FAM83H; FAM89B; FAP; FAXC; FBLIM1; FBP1; FBRS; FBXL16; FBXL17; FBXL20; FBXL6; FBXO15; FBXO16; FBXO2; FBXO24; FBXO32; FBXO44; FBXW11; FBXW9; FCAMR.
TCF3 controls expression of FCGBP; FCHSD2; FCMR; FDPS; FES; FEZF2; FFAR2; FGD4; FGF1; FGF10; FGF11; FGF12; FGF13; FGF22; FGF4; FGF5; FGF7; FGF8; FGF9; FGFRL1; FGR; FHL3; FHOD1; FIG4; FIP1L1.
TCF3 controls expression of FIS1; FKBP11; FKBP5; FKBP8; FKRP; FLII; FLNB; FLNC; FLRT1; FLT3; FMNL1; FMNL3; FNBP1L; FNDC3A; FNDC5; FOS; FOSB; FOSL1; FOXA1; FOXA3; FOXB1; FOXI1; FOXJ2; FOXL2; FOXN1.
TCF3 controls expression of FOXN3; FOXO4; FOXP1; FOXP2; FOXP4; FRA10AC1; FRMD4A; FRMD5; FRS3; FSCN2; FST; FUCA2; FUT8; FUT9; FXYD1; FYN; FZD2; FZD4; FZD5; G3BP2; GAB2; GABARAP; GABARAPL2; GABRA3; GABRA6.
TCF3 controls expression of GABRB1; GABRE; GABRQ; GAD1; GAD2; GADD45B; GADD45G; GAL3ST3; GALE; GALNT14; GALNT2; GALNT7; GALR1; GALR3; GAP43; GAPDH; GARIN3; GARRE1; GATA2; GATA3; GATB; GATM; GCA; GCAT; GCG.
TCF3 controls expression of GCH1; GCK; GCNT3; GDNF; GDPD2; GFAP; GFI1; GFRA1; GFRA3; GFUS; GGN; GGNBP2; GHDC; GIGYF2; GIPC1; GIT1; GIT2; GJA1; GJA4; GJB1; GJB2; GJB4; GJB6; GJC2; GJD2.
TCF3 controls expression of GK; GLDN; GLI1; GLI2; GLP2R; GMPR; GNA11; GNA12; GNA13; GNA14; GNAI2; GNAO1; GNAS; GNB1L; GNB2; GNB3; GNG13; GNG3; GNG8; GNGT1; GNL1; GNL3; GNMT; GOLGA2P11; GOLGA4.
TCF3 controls expression of GOLM2; GOLPH3L; GORASP2; GPA33; GPATCH2L; GPBP1; GPD1; GPD1L; GPHA2; GPHB5; GPM6B; GPR119; GPR156; GPR157; GPR158; GPR162; GPR173; GPR174; GPR37; GPR87; GPRC5B; GPT; GPX1; GPX2; GRB2.
TCF3 controls expression of GRB7; GREB1; GRHL2; GRHL3; GRIA1; GRID2; GRIK3; GRIK5; GRIN1; GRIN2B; GRK2; GRM1; GRM8; GRPEL2; GSE1; GSX1; GTDC1; GTF2A1L; GTF2I; GUCY1A1; GUCY1B1; H1-0; H1-9P; H2AZ1; H6PD.
TCF3 controls expression of HAAO; HABP2; HAPLN2; HBEGF; HCK; HCN3; HCN4; HCRTR1; HCRTR2; HDAC2; HDAC3; HDAC7; HDAC9; HDDC3; HDGF; HDLBP; HECTD1; HECTD2; HES6; HES7; HEXIM1; HEXIM2; HEYL; HGF; HHIP.
TCF3 controls expression of HIC1; HID1; HIF1A; HIF3A; HIPK4; HIRA; HIVEP1; HIVEP3; HMBOX1; HMCN1; HMGA1; HMGCLL1; HMGCS1; HMGN2; HMHB1; HNF1B; HNF4A; HOMEZ; HOOK1; HOOK2; HOXA1; HOXA10; HOXA11; HOXA3; HOXA7.
TCF3 controls expression of HOXB3; HOXB5; HOXB6; HOXB7; HOXB8; HOXC12; HOXD10; HOXD3; HPCAL4; HPDL; HPGD; HPN; HR; HRC; HRH3; HRK; HS3ST4; HS6ST3; HSD11B1; HSD11B2; HSD3B7; HSP90AB1; HSP90B1; HSPB2; HSPB3.
TCF3 controls expression of HSPB6; HSPB8; HSPBP1; HTATSF1; HTR2C; HTR3A; HTR7; HYAL2; HYCC1; HYOU1; HYPK; ID1; ID3; IDE; IGF1; IGF1R; IGF2; IGF2-AS; IGF2BP1; IGF2BP2; IGFBP5; IGFBP6; IGSF1; IGSF21; IGSF3.
TCF3 controls expression of IGSF8; IKZF2; IKZF5; IL11RA; IL13RA1; IL17B; IL17C; IL1RAPL1; IL22; IL23A; IL4; IL4I1; IL6R; IL7; ILDR2; IMPDH1; INCA1; ING3; INHA; INHBE; INO80B; INO80D; INTS9; INVS; IP6K2.
TCF3 controls expression of IP6K3; IPO13; IQGAP1; IQGAP2; IRF1; IRF2BPL; IRF6; IRS4; IRX2; IRX2-DT; IRX4; IRX5; IRX6; ISL1; ITFG1; ITGA1; ITGA11; ITGA2; ITGA3; ITGA7; ITGA8; ITGB4; ITGB6; ITGB8; ITGBL1.
TCF3 controls expression of ITPK1; ITPKA; ITPR2; ITPR3; ITSN2; IVNS1ABP; JADE1; JADE2; JADE3; JAG1; JAKMIP1; JAZF1; JMJD1C; JMJD6; JOSD1; JPH3; JPT1; JSRP1; JUP; KANK3; KANSL1L; KAT7; KAZALD1; KAZN; KBTBD12.
TCF3 controls expression of KBTBD8; KCNA4; KCNA5; KCNAB2; KCNB1; KCNB2; KCNC2; KCND1; KCND2; KCND3; KCNE5; KCNG3; KCNH2; KCNH3; KCNH5; KCNH7; KCNIP1; KCNIP2; KCNIP3; KCNIP4; KCNJ11; KCNJ2; KCNJ4; KCNJ9; KCNK1.
TCF3 controls expression of KCNK10; KCNK12; KCNK13; KCNK16; KCNMA1; KCNN2; KCNN3; KCNQ1; KCNQ1DN; KCNQ3; KCNQ4; KCNS2; KCTD13; KCTD15; KDF1; KDM3B; KDM4C; KEAP1; KERA; KHDRBS2; KIF12; KIF13A; KIF13B; KIF16B; KIF1C.
TCF3 controls expression of KIF3C; KIF5B; KIF9; KIRREL2; KIRREL3; KIT; KIZ; KLF10; KLF13; KLF15; KLF4; KLF8; KLHDC7A; KLHL1; KLHL13; KLHL18; KLHL23; KLHL24; KLHL3; KLHL30; KLHL34; KLHL35; KLHL40; KLK1; KMT2E.
TCF3 controls expression of KRAS; KREMEN2; KRT15; KRT17; KRT19; KRT33A; KRT75; KRT8; KRTCAP2; KTN1; KYAT1; L3MBTL2; LAMA4; LAMA5; LAMC2; LAMTOR2; LANCL3; LAPTM5; LARGE2; LARP1B; LARS2; LBR; LBX1; LCE5A; LCN9.
TCF3 controls expression of LCP1; LDB1; LDB3; LDLRAD4; LEF1; LEMD1; LETM1; LGALS1; LGALS3BP; LGALS7; LGI2; LGI3; LIF; LIMA1; LIMD1; LIMK2; LIN28A; LINC00472; LINC00905; LINC01565; LINC02908; LINC03124; LIX1; LLGL2; LMAN2L.
TCF3 controls expression of LMF1; LMNTD2; LMO1; LMO2; LMO3; LMOD1; LMTK2; LMX1A; LONRF3; LOXL4; LPAR1; LPAR3; LPL; LRAT; LRATD1; LRATD2; LRCH4; LRFN4; LRFN5; LRIG1; LRP10; LRP5; LRP6; LRRC1; LRRC36.
TCF3 controls expression of LRRC42; LRRC8C; LRRC8D; LRRN1; LRRN2; LRRN3; LRTM1; LSM12; LSP1; LSR; LTA; LTB; LTBP1; LTBP2; LTBP3; LTC4S; LUC7L; LUM; LURAP1L; LY6G5C; LY6G6C; LY6H; LYG2; LYL1; LYPD1.
TCF3 controls expression of LYSMD2; LZTS2; MACC1; MACF1; MACROD1; MACROH2A1; MADD; MAF; MAF1; MAGEL2; MAGI1; MAGI3; MAMSTR; MAN1A1; MANEAL; MANSC1; MAP1A; MAP2; MAP2K1; MAP3K14; MAP3K19; MAP3K3; MAP3K4; MAP3K5; MAP4K2.
TCF3 controls expression of MAP4K3; MAP7; MAPK10; MAPK12; MAPK14; MAPK8IP1; MAPT; MARCHF3; MARCHF5; MARCHF8; MARCKSL1; MARK1; MASP1; MAST1; MATK; MATN1; MATN4; MAZ; MB; MBD6; MBNL2; MCAM; MCM7; MCMBP; MDGA1.
TCF3 controls expression of MDH2; MDK; MDM1; ME3; MED10; MED12L; MED13; MED26; MED27; MEF2C; MEF2D; MEGF8; MEIS2; METTL2A; METTL2B; METTL8; MFAP2; MFAP4; MFNG; MFSD13A; MFSD2A; MFSD4A; MFSD5; MFSD6L; MGAT1.
TCF3 controls expression of MGAT4B; MGAT5B; MICAL2; MID1IP1; MID2; MIEN1; MINK1; MIPEP; MIR22HG; MKRN3; MKRN4P; MKS1; MKX; MLIP; MLLT11; MLLT3; MLLT6; MLXIP; MMP11; MMP15; MMP16; MND1; MOAP1; MOB3C; MOSPD1.
TCF3 controls expression of MPHOSPH9; MPPED2; MPV17; MRGPRF; MRGPRG-AS1; MRPL11; MRPL14; MRPL40; MRPL50; MRPL58; MRTFA; MRTFB; MS4A1; MS4A10; MSC; MSI1; MT3; MTHFR; MTMR14; MTMR4; MTNR1A; MTSS1; MTSS2; MTUS1; MTX1.
TCF3 controls expression of MUSK; MXD1; MYADML; MYBPC3; MYC; MYCL; MYCLP1; MYH10; MYH14; MYH6; MYL10; MYL11; MYL3; MYL6B; MYLIP; MYLK; MYLK2; MYO18A; MYO19; MYO1E; MYO7A; MYOCD; MYOM3; MYOZ3; MZB1.
TCF3 controls expression of N4BP1; NAA15; NAA40; NABP2; NACA; NADK2; NAGK; NALF2; NAT14; NAT8L; NAV2; NAV3; NBEA; NBL1; NBPF3; NCAM1; NCAM2; NCAPD3; NCDN; NCK2; NCKIPSD; NCOA5; NCOA6; NCOR1; NCSTN.
TCF3 controls expression of NDP; NDRG4; NDST4; NDUFB8; NDUFS4; NEB; NEBL; NECTIN1; NECTIN2; NECTIN4; NEDD4L; NEFH; NEGR1; NETO2; NEURL1; NEUROD1; NEUROD2; NEUROD6; NEXN-AS1; NFATC4; NFE2; NFIX; NFKBID; NGB; NGF.
TCF3 controls expression of NGFR; NHERF1; NHLH1; NHLH2; NIPAL2; NIPAL3; NKAIN2; NKAIN4; NKD1; NKX2-1; NKX3-1; NKX6-2; NLK; NLN; NMT2; NNAT; NODAL; NOL12; NOL4; NOL4L; NOL9; NOS1; NOS1AP; NOTCH1; NOVA2.
TCF3 controls expression of NPAS2; NPAS4; NPAT; NPEPPS; NPHP4; NPPA; NPPC; NPR1; NPR2; NPR3; NPTX1; NPTX2; NR1H3; NR1H4; NR2E1; NR2F6; NR3C1; NR4A1; NR6A1; NRCAM; NREP; NRF1; NRG1; NRG2; NRGN.
TCF3 controls expression of NRIP3; NRK; NRP2; NRXN1; NRXN3; NSD1; NSG2; NSMCE1; NSMCE2; NT5DC3; NTF3; NTF4; NTN4; NTNG2; NTRK2; NTRK3; NUDT21; NUFIP2; NUMBL; NUP210; NUP62; NUP88; NXPH1; NXPH3; NXPH4.
TCF3 controls expression of NYAP1; OCLN; ODAD3; ODC1; OFCC1; OGT; OLA1; OLAH; OLFM2; OLFML2A; OMA1; OMG; ONECUT1; ONECUT2; OPHN1; OR10J1; ORMDL2; OSBPL10; OSBPL2; OSBPL7; OSBPL9; OSM; OSR1; OTOF; OTOS.
TCF3 controls expression of OTUD7B; OTX1; OTX2; OVOL1; OVOL2; OXR1; P2RX5; P3H2; PABPC4; PABPC5; PABPN1; PACRG; PACSIN3; PADI4; PAF1; PAFAH1B3; PAK1; PAK2; PAK3; PAK5; PAK6; PALLD; PALM; PAPOLG; PAQR5.
TCF3 controls expression of PAQR9; PARD3B; PARD6A; PARP8; PATL1; PAX2; PAX3; PAX6; PAX7; PAX9; PBRM1; PBXIP1; PC; PCBP4; PCDH1; PCDH12; PCDH15; PCDH17; PCDH7; PCDHA1; PCDHA10; PCDHA6; PCGF1; PCGF5; PCK1.
TCF3 controls expression of PCM1; PCNX2; PCP4; PCSK4; PCYOX1L; PDCD10; PDE11A; PDE1C; PDE2A; PDE3A; PDE4B; PDE8A; PDGFA; PDGFB; PDGFRA; PDIA2; PDIA5; PDLIM2; PDLIM3; PDLIM4; PDP2; PDYN; PDZD2; PEG10; PELI3.
TCF3 controls expression of PELO; PER1; PEX10; PFKFB2; PGAP2; PGM3; PGM5; PHACTR3; PHC2; PHEX; PHF1; PHF6; PHKB; PHOSPHO2; PHOX2A; PHOX2B; PHYHIP; PI15; PIANP; PIAS1; PICALM; PICK1; PIGR; PIGT; PIGV.
TCF3 controls expression of PIGW; PIK3AP1; PIK3CD; PIK3CG; PIK3IP1; PIK3R1; PIK3R5; PIM2; PIP4K2A; PIP4K2C; PIP5K1B; PISD; PITX1; PITX3; PKD2L1; PKIA; PKN1; PKN2; PKP3; PKP4; PLA2G3; PLA2G6; PLAAT3; PLAG1; PLAGL2.
TCF3 controls expression of PLCB1; PLCB2; PLCB3; PLCD3; PLCD4; PLCXD2; PLEC; PLEKHA6; PLEKHB1; PLEKHG6; PLEKHH3; PLK4; PLOD2; PLP2; PLPP3; PLPP7; PLPPR1; PLXNA2; PLXNA3; PLXNC1; PMEL; PMEPA1; PMF1; PMP22; PNCK.
TCF3 controls expression of PNKP; PNLIPRP2; PNMA1; PNMA5; PNOC; PNPLA2; PNPO; PODN; PODXL; POFUT1; POLDIP2; POLG2; POLH; POLK; POLR1D; POLR3E; POLR3G; POLR3GL; POMC; POU2AF1; POU2F1; POU2F3; POU3F1; POU3F2; POU3F3.
TCF3 controls expression of POU3F4; POU4F1; POU4F2; POU4F3; PPARA; PPARGC1A; PPARGC1B; PPM1J; PPOX; PPP1R13B; PPP1R14C; PPP1R16B; PPP1R17; PPP1R9B; PPP2R2A; PPP2R2B; PPP3CB; PPP4R3B; PPT2; PPTC7; PRDM1; PRDM10; PRDM16; PRDM8; PRELID1.
TCF3 controls expression of PRELP; PRG4; PRKACA; PRKAG2; PRKCG; PRKCH; PRKCQ; PRKCSH; PRKCZ; PRKD1; PRKD2; PRKN; PRM1; PRM2; PRMT3; PRMT6; PRMT8; PROK2; PROP1; PROX1; PRPF38B; PRPH; PRR3; PRR7; PRRG2.
TCF3 controls expression of PRSS1; PRSS12; PRSS2; PRSS22; PRSS3; PRSS36; PSD; PSD3; PSEN2; PSIP1; PSMC3IP; PSMD3; PSME1; PSMF1; PSORS1C2; PSTPIP1; PTCHD1; PTCHD4; PTGFR; PTGIR; PTGR3; PTH2; PTHLH; PTK2B; PTK7.
TCF3 controls expression of PTMS; PTP4A3; PTPA; PTPN23; PTPN4; PTPRB; PTPRCAP; PTPRJ; PTPRK; PTPRO; PUM3; PURA; PXYLP1; PYM1; PYY; PYY2; R3HDM1; RAB1A; RAB22A; RAB24; RAB25; RAB26; RAB27A; RAB30; RAB33A.
TCF3 controls expression of RAB35; RAB43; RAB5A; RAB5B; RABEP1; RAC2; RADIL; RAG1; RAG2; RANBP9; RANGAP1; RANGRF; RAP1GAP2; RAPGEF3; RAPGEF4; RAPGEF5; RAPGEFL1; RAPSN; RARG; RASAL1; RASAL2; RASD2; RASGEF1B; RASGRF2; RASGRP2.
TCF3 controls expression of RASL10B; RASL11B; RASL12; RASSF2; RASSF7; RBBP7; RBFOX1; RBKS; RBL1; RBM26; RBM3; RBM47; RBMS1; RBP1; RBP5; RBPJ; RBPJL; RCAN2; RCOR2; RDH10; REEP3; RELCH; RELL2; REM2; REPIN1.
TCF3 controls expression of REPS2; REV3L; RFC1; RFX3; RFX8; RGL2; RGMA; RGS17; RGS3; RGS6; RGS7; RHBDF2; RHBDL1; RHOBTB1; RHOD; RHOH; RHOQ; RHOV; RIMKLA; RIMS2; RIMS4; RIN1; RING1; RIOK3; RIPK4.
TCF3 controls expression of RIT2; RNF121; RNF122; RNF128; RNF13; RNF133; RNF152; RNF182; RNF183; RNF19A; RNF213; RNF220; RNF38; RNPEPL1; RO60; ROBO3; ROCK1; ROM1; ROR1; RORB; RP1L1; RPA3; RPAIN; RPH3A; RPL28.
TCF3 controls expression of RPS27A; RPS6KA3; RPS6KB1; RPS8; RPUSD4; RRAGC; RRAGD; RREB1; RRM2B; RSBN1; RSF1; RSRC1; RTCB; RTKN2; RTL10; RTL9; RTN1; RTN3; RTN4; RTN4RL2; RTP1; RUNDC3A; RUNX1; RUNX1T1; RUSC1-AS1.
TCF3 controls expression of RWDD2A; RXRG; RYR1; RYR3; S100A10; S100A14; S100A16; S100A9; S1PR1; S1PR2; SAMD10; SAMD12; SAP30L; SARNP; SASH1; SBF2; SCAI; SCAMP2; SCAMP3; SCAMP5; SCAND1; SCARA5; SCG2; SCG5; SCGN.
TCF3 controls expression of SCN1B; SCN2B; SCN3B; SCN5A; SCNN1G; SCRT2; SCUBE1; SCUBE2; SCUBE3; SDC1; SDC4; SDF2; SDHAF2; SDK1; SEC22A; SEC31B; SEL1L; SEL1L3; SELENOK; SELENOM; SELENOP; SELL; SELPLG; SEMA3A; SEMA3B.
TCF3 controls expression of SEMA3F; SEMA4B; SEMA4C; SEMA4G; SEMA6A; SEMA6C; SEMA6D; SEPTIN11; SEPTIN3; SEPTIN4; SEPTIN7; SERAC1; SERBP1; SERF2; SERINC2; SERPINB5; SERPINE2; SERPINF2; SERPING1; SERPINI1; SERPINI2; SERTAD4; SESN3; SETD7; SFN.
TCF3 controls expression of SFRP1; SFTPC; SGIP1; SGMS1; SGMS2; SGTB; SH2D3C; SH3BGRL2; SH3BP1; SH3D21; SH3GL2; SH3GLB2; SH3KBP1; SH3RF1; SH3TC1; SHANK1; SHANK2; SHCBP1L; SHH; SHOX2; SHPK; SHROOM2; SIAE; SIDT1; SIGIRR.
TCF3 controls expression of SIK2; SIM1; SIM2; SIN3A; SIPA1; SIRPA; SIRT1; SIT1; SIX2; SIX6; SKAP1; SKIDA1; SKIL; SKP1; SKP2; SLAMF7; SLC10A6; SLC12A5; SLC12A6; SLC16A11; SLC16A6; SLC16A8; SLC17A3; SLC17A6; SLC18A3.
TCF3 controls expression of SLC1A1; SLC1A7; SLC22A17; SLC22A8; SLC23A2; SLC24A2; SLC24A3; SLC25A10; SLC25A14; SLC25A23; SLC25A35; SLC25A5; SLC26A10P; SLC26A9; SLC27A2; SLC27A6; SLC29A2; SLC2A12; SLC30A10; SLC30A2; SLC30A3; SLC30A8; SLC35F2; SLC37A4; SLC38A3.
TCF3 controls expression of SLC39A14; SLC39A5; SLC43A1; SLC44A1; SLC44A3; SLC44A4; SLC48A1; SLC4A1; SLC4A10; SLC4A11; SLC4A2; SLC4A8; SLC52A2; SLC5A3; SLC5A8; SLC6A11; SLC6A14; SLC6A7; SLC7A11; SLC7A8; SLC9A7; SLCO2A1; SLCO3A1; SLCO4C1; SLIT2.
TCF3 controls expression of SLITRK2; SLITRK3; SLN; SLX4; SMAD3; SMAP1; SMARCA1; SMARCA2; SMARCC2; SMARCD2; SMG1; SMOC1; SMOC2; SMPD3; SMS; SMTN; SMTNL2; SMURF2; SNAP25; SNCA; SNCAIP; SND1; SNX10; SNX16; SNX17.
TCF3 controls expression of SNX25; SOAT1; SOBP; SOCS3; SORBS1; SORBS2; SORBS3; SORCS2; SORT1; SOST; SOSTDC1; SOX10; SOX12; SOX14; SOX15; SOX17; SOX3; SOX4; SOX5; SP6; SPA17; SPAG9; SPATC1L; SPATS1; SPCS1.
TCF3 controls expression of SPCS2; SPDYE1; SPEG; SPI1; SPIB; SPIN1; SPINK5; SPINT2; SPMIP6; SPMIP9; SPOCK2; SPOP; SPPL3; SPRED1; SPRED2; SPRR4; SPRY2; SPRY4; SPTAN1; SPTB; SPTBN5; SPTLC2; SQLE; SQSTM1; SRCIN1.
TCF3 controls expression of SREBF2; SRGAP1; SRGAP2; SRM; SRMS; SRPK1; SRPX2; SRSF7; SRSF8; SRXN1; SSBP2; SSBP3; SSBP4; SSH2; SSH3; SSX2IP; ST3GAL2; ST3GAL5; ST6GALNAC5; STAC3; STAG1; STAG2; STARD13; STC1; STC2.
TCF3 controls expression of STIMATE; STK11IP; STK26; STK3; STK32A; STK32C; STK35; STK40; STMN2; STMN4; STRA6; STRC; STRN3; STRN4; STT3A; STX19; STX1A; STX4; STXBP1; STXBP2; STYX; STYXL1; SULF1; SULT2A1; SULT2B1.
TCF3 controls expression of SUPT4H1; SUPT6H; SURF4; SV2B; SWAP70; SYNCRIP; SYNE1; SYNE2; SYNE3; SYNGR1; SYNGR3; SYNJ2BP; SYNPO2L; SYNPR; SYT1; SYT11; SYT2; SYT3; SYT4; SYT6; SYT7; SYT8; SYTL1; SYTL2; SYVN1.
TCF3 controls expression of TAB2; TAB3; TAC1; TAC4; TACC1; TACC2; TACR1; TAF11; TAF15; TAFA1; TAFA2; TAFAZZIN; TAGAP; TAGLN2; TAL1; TAOK1; TAOK2; TAPBPL; TAS1R1; TAS2R38; TAS2R60; TBC1D10A; TBC1D21; TBC1D8; TBCC.
TCF3 controls expression of TBPL1; TBR1; TBX10; TBX19; TBX2; TC2N; TCEA1; TCEAL7; TCF12; TCF15; TCF21; TCF7; TCP11L2; TCTN3; TDRKH; TDRP; TEAD2; TEAD4; TEC; TECTA; TEF; TENT5C; TERF2; TEX28; TFAP2A.
TCF3 controls expression of TFAP2C; TFAP2D; TFAP4; TFDP2; TFEB; TFIP11; TFRC; TGFB3; TGIF2; TGM1; THAP11; THBS3; THPO; THRA; TIAM1; TICAM1; TIGAR; TIGD7; TIMM10B; TIMM21; TJAP1; TJP1; TLCD4; TLE1; TLE4.
TCF3 controls expression of TLK1; TLK2; TLL2; TLNRD1; TLX2; TLX3; TMBIM1; TMED6; TMED9; TMEFF2; TMEM100; TMEM105; TMEM106C; TMEM125; TMEM127; TMEM131L; TMEM134; TMEM139; TMEM150A; TMEM151A; TMEM161B; TMEM165; TMEM176A; TMEM176B; TMEM178A.
TCF3 controls expression of TMEM184A; TMEM185A; TMEM199; TMEM229B; TMEM243; TMEM26; TMEM35A; TMEM59L; TMEM62; TMEM71; TMOD1; TMOD4; TMPRSS11F; TMPRSS4; TMSB10; TMTC2; TMUB1; TMUB2; TNFAIP1; TNFAIP8L1; TNFRSF21; TNFSF13; TNKS2; TNNC2; TNNI1.
TCF3 controls expression of TNNI2; TNNT3; TNS1; TNS4; TOM1L1; TOX2; TP53BP1; TP53INP2; TP63; TPGS2; TPH2; TPI1; TPM2; TPM3; TPPP3; TRAK1; TRAM1; TRAPPC13; TREML2; TRERF1; TREX2; TRIB1; TRIB2; TRIM15; TRIM23.
TCF3 controls expression of TRIM3; TRIM37; TRIM39; TRIM41; TRIM44; TRIM46; TRIM55; TRIM59; TRIM7; TRIM8; TRIP10; TRMT9B; TRPS1; TRPV3; TSC22D1; TSC22D3; TSEN54; TSHR; TSHZ2; TSKU; TSPAN13; TSPAN2; TSPAN33; TSPAN8; TSPEAR.
TCF3 controls expression of TSPY26P; TSSK2; TTC13; TTC17; TTC22; TTC28; TTLL10; TTLL6; TTN; TTYH1; TUBA1C; TUBA4A; TUBA4B; TUBAL3; TUBB2B; TUFT1; TXLNG; TXNDC12; TYMP; TYRO3; UACA; UBASH3B; UBE2D1; UBE2D3; UBE2E1.
TCF3 controls expression of UBE2F; UBE2J1; UBE2L6; UBE2Q1; UBQLN4; UBR3; UBTF; UBXN10; UBXN2A; UBXN4; UCHL3; UCHL5; UFC1; UGCG; UGDH; UNC13B; UNC13D; UNC45A; UNC45B; UNC50; UNC5B; UPK2; UPK3A; USB1; USO1.
TCF3 controls expression of USP1; USP15; USP2; USP32; USP37; USP46; USP48; USP54; UST; UTP14C; UVRAG; VAMP2; VAT1; VCAN; VDR; VEGFA; VGF; VGLL1; VGLL4; VKORC1L1; VPREB1; VPS13A; VPS26B; VSX2; VWA1.
TCF3 controls expression of VWA2; VWA5B1; VWF; WARS2; WASL; WBP2; WBP2NL; WBP4; WDR1; WDR20; WDR47; WDR6; WDR81; WDR82; WDR90; WDTC1; WFIKKN2; WNK2; WNT10A; WNT10B; WNT11; WNT16; WNT2B; WNT3; WNT3A.
TCF3 controls expression of WNT6; WNT7B; WNT9A; WNT9B; WT1; WT1-AS; WTAP; WWC1; WWC2-AS2; WWOX; WWP2; XIRP1; XPO5; XYLT1; YARS1; YBX1; YBX2; YBX3; YIPF6; YPEL1; YPEL4; YTHDC1; YTHDF2; YWHAZ; ZAR1.
TCF3 controls expression of ZBTB16; ZBTB18; ZBTB21; ZBTB37; ZBTB4; ZBTB43; ZBTB7B; ZBTB8A; ZC2HC1C; ZC3H10; ZDHHC15; ZDHHC2; ZEB1; ZEB2; ZFAND6; ZFHX3; ZFP3; ZFP36L1; ZFP91; ZFPM2; ZFR; ZFTRAF1; ZFYVE26; ZFYVE9; ZHX2.
TCF3 controls expression of ZIC2; ZIC3; ZIC4; ZKSCAN7; ZMAT3; ZMYND8; ZNF133; ZNF189; ZNF202; ZNF205; ZNF232; ZNF271P; ZNF296; ZNF326; ZNF385B; ZNF395; ZNF462; ZNF467; ZNF485; ZNF496; ZNF503; ZNF521; ZNF532; ZNF575; ZNF644.
TCF3 controls expression of ZNF664; ZNF710; ZNF746; ZNF80; ZNRF1; ZP4; ZSCAN25; ZSWIM2.
TCF3 has its expression controlled by HOXA9; MEIS1.